Compounds and their targets, Probes & Drugs
Organism: Homo sapiens
Each line gives the genes, then the name.

HMGCR (biochemical pActivity 5.16) -> PD182935
HMGCR (biochemical pActivity 5.3) -> PD183063
HMGCR (biochemical pActivity 5.3) -> PD183458
HMGCR (biochemical pActivity 5.42) -> F(4-Fluoro)VAE
HMGCR (biochemical pActivity 5.52) -> (Z)-7-octedecan-9-ynoic acid
HMGCR (biochemical pActivity 5.52) -> PD183055
HMGCR (biochemical pActivity 5.7) -> (E)-octadecan-9-ynoic acid
HMGCR (biochemical pActivity 5.75) -> GFPEGG
HMGCR (biochemical pActivity 5.82) -> (Z)-5-octadecen-7,9-diynoic acid
HMGCR (biochemical pActivity 5.82) -> GFPDGG
HMGCR (biochemical pActivity 6.06; cellular pActivity 6.2); NR1H4 (agonist) -> Apomine
HMGCR (biochemical pActivity 6.34); CYP3A4 (biochemical pActivity 4.04) -> TRANS-ASARONE
HMGCR (biochemical pActivity 7.65) -> pravastatin
HMGCR (biochemical pActivity 7.92) -> SIMVASTATIN
HMGCR (biochemical pActivity 8.4) -> ROSUVASTATIN
HMGCR (biochemical pActivity 8.41); ABCB11 (biochemical pActivity 5.12) -> ATORVASTATIN
HMGCR (biochemical pActivity 8.55) -> cerivastatin
HMGCR (biochemical pActivity 8.66) -> SQ-33600
HMGCR (biochemical pActivity 8.72) -> PF-3052334
HMGCR (cellular pActivity 5.52) -> P15A
HMGCR (cellular pActivity 5.6) -> PD173324
HMGCR (cellular pActivity 5.64) -> L16AR
HMGCR (cellular pActivity 5.73) -> PD173322
HMGCR (cellular pActivity 5.74) -> P21A
HMGCR (cellular pActivity 5.81) -> PD173326
HMGCR (cellular pActivity 5.88) -> PD173328
HMGCR (cellular pActivity 5.9) -> PD173320
HMGCR (cellular pActivity 6.15) -> L18A
HMGCR (cellular pActivity 6.22) -> L18AR
HMGCR (cellular pActivity 6.22) -> P27A
HMGCR (cellular pActivity 6.3) -> L17AR
HMGCR (cellular pActivity 6.3) -> P19A1
HMGCR (cellular pActivity 6.3) -> P24A
HMGCR (cellular pActivity 6.4) -> P17A1
HMGCR (cellular pActivity 6.4) -> P14A1
HMGCR (cellular pActivity 6.4) -> P23A
HMGCR (cellular pActivity 6.4) -> HMG499
HMGCR (cellular pActivity 6.52) -> L16A
HMGCR (cellular pActivity 6.52) -> P22AM
HMGCR (cellular pActivity 6.52) -> P18A1
